Structure: ABpraapaaa
Species: Caenorhabditis elegans
Database: Alliance of Genome Resources curated wild-type expression
Description: embryonic cell
Identifier: WBbt:0005888
Parent terms: is a embryonic cell

Genes expressed here (3):
- egl-18 (Putative transcription factor egl-18): (Nematoda Life Stage, in situ reporter) PMID:11532911
- elt-6 (Transcription factor elt-6): (Nematoda Life Stage, in situ reporter) PMID:11532911
- ten-1 (EGF-like domain-containing protein;Teneurin-1;Tox-GHH domain-containing protein): (Nematoda Life Stage, in situ reporter) PMID:15936327
